# ADAM15

Organism: Homo sapiens
Source: miEAA, NPInter mature

microRNAs (16):
- hsa-miR-1197
- hsa-miR-138-2-3p
- hsa-miR-147b-3p
- hsa-miR-184
- hsa-miR-224-3p
- hsa-miR-25-3p
- hsa-miR-3199
- hsa-miR-363-5p
- hsa-miR-367-3p
- hsa-miR-4300
- hsa-miR-4458
- hsa-miR-663b
- hsa-miR-7-2-3p
- hsa-miR-920
- hsa-miR-92a-1-5p
- hsa-miR-92b-3p
